Organism: Homo sapiens
Source: ChEA3 tissue library, skin
Content: genes co-expressed with the factor in samples of this tissue

Co-expressed genes (300):
GSTO1, CAP1, SSR3, ITGB1, ANXA5, CALU, NDUFAF2, IKBIP, ACOT9, ARF4, RND3, BAG2, DYRK3, ACTG1, HAUS2, CAV1, SCRN1, MTHFD1L, THBS1, GPX8, CLIC1, UBE2L3, FTH1P23, ARPC3, TPM4,
C12orf75, CORO1C, NRIP3, DIPK1A, BFAR, ILK, RAB32, CDV3, STT3A, KIFBP, LGALS1, BZW1P2, CAPN2, CFAP20DC, NT5E, CTNNAL1, RP11-49K24.6, TUBB6, HSPE1-MOB4, LRRC59, ALCAM, RAI14, GTF3C6, DCBLD2, DPH3,
LAYN, ADAM9, ELOA, CTTN, BUD31, ARPC1A, BZW1, CRK, ITGA5, PSMD2, DHRSX, ERLIN1, UAP1, BCAR3, ETHE1, CTD-2116N17.1, RHOC, DNAJA1, SERPINB6, STARD3NL, TACO1, GTF2E2, TSLIG3A, TCEAL3, VEGFC,
PRR11, TXNDC12, FAM114A1, LDHA, ANXA2, TAF9, TXNRD1, SH2D4A, AP2M1, GLIPR1, SPATS2L, AMIGO2, TAF13, SNX6, NDUFV2P1, TRIP13, HSPA8P8, TCEAL9, MRPL15, SBDSP1, AP2S1, BOLA3, PARVA, RAB29, DYNLT1,
ZKSCAN5, CHURC1-FNTB, CRIM1, AK1, ANTXR2, AC027612.6, RP11-175P19.2, CD63, PPP1R7, CFL2, DCTD, FGF5, SEPTIN11, TMEM126A, ZNF530, EEF1A1P8, ANO10, ARMCX6, ECI2, FHL2, ARFGAP3, TOR1A, BCL7B, SNRPC, KLHL5,
EMP3, POMP, MNAT1, GCLM, MYL12B, POPDC3, QDPR, DPH5, SGCB, RP11-553P9.1, CKAP2L, TPM1, PMM1, TWSG1, NAA20, COA4, NECTIN3, ARSJ, TIMM17A, FUCA2, RP11-439L8.2, EEF1A1P14, ARL3, SPCS2P4, PPP1R18,
PFDN4, GLRX3, ANXA2P1, ABCC4, TMX2P1, ANLN, PLAUR, AKIP1, STEAP1B, TMEM263, SLC38A7, NPM1P39, TMED7-TICAM2, VKORC1, COPB1, MRPL16, ALDOA, ARPC2, COLGALT1, THOC7, PLIN3, CLPP, TSPAN5, RP11-305M3.2, ACTN1,
CCBE1, HSP90AA6P, ALPK2, GARS1, CD99, CNN2, BRI3, SDHB, C19orf47, AL022067.1, LAMTOR1, IARS1, CISD1, FTH1P12, BIRC2, ABLIM3, FARSB, MMP3, EEF1A1P28, ARPC5, MESD, TOMM34, FERMT2, KCNQ5, SERPINE1,
FOSL1, HSPA8P1, CLIC4, EIF4A2P1, PSMD13, CENPN, ATP13A3, CTD-2063L20.1, SMURF2, TTC1, GNPNAT1, RPL4P1, NDUFAB1, NUP37, RP11-665C16.9, CHCHD1, KMT5A, RPS18P13, TGFB1I1, GNG5, UCK2, REXO4, SRP72, ATP5F1B, POLR2L,
DDA1, H2AZ1, HPF1, NCS1, EIF4BP8, RPL7P47, MRPS35, EEF1A1P2, MRPL13, COQ5, ATP6V1C1, CDC42EP2, FAP, SNX22, LARP6, EIF1, RP11-611O2.3, PVR, SEC61B, MRPL40, E2F7, DHX29, TOMM5, PRDX4, GJD4,
ACSL4, GTF2A2, NRP1, PSG10P, PGM3, ST20-MTHFS, ANKRD40, IMMT, DOCK5, DDX1, FAS, RALB, RAB3B, RAB13, GREM1, DHFRP1, CKAP4, SMIM3, HCFC1R1, SH3BGRL3, LRP12, PLPBP, LPXN, SYNC, SNRPB2,
PXN, MRPL47, ADH5, GSDME, BANF1, STEAP1, HS3ST3A1, GAPDHP70, EEF1A1P22, HACD1, OCEL1, ARHGAP1, ALKBH3, DNAJA2, WSB2, NPM1P5, KPNA3, ERO1A, GBE1, TMBIM6, PARK7, PALM2AKAP2, ST13P19, CENPO, COPRS

Transcription factor: MSANTD3 (Myb/SANT DNA binding domain containing 3)
